Organism: Xenopus laevis
Source: Alliance of Genome Resources disease annotations
Further genes annotated only to more specific terms: 2328
Evidence codes: IEA electronic annotation

Associated genes (117):
- comt.L (catechol-O-methyltransferase L homeolog): implicated via orthology, IEA based on COMT (Hsa)
- fra10ac1.L (fragile site, folic acid type, rare, fra(10)(q23.3) or fra(10)(q24.2) candidate 1 L homeolog): implicated via orthology, IEA based on FRA10AC1 (Hsa)
- ago2.L (argonaute 2, RISC catalytic component L homeolog): implicated via orthology, IEA based on AGO2 (Hsa)
- kmt2e.L (lysine (K)-specific methyltransferase 2E L homeolog): implicated via orthology, IEA based on KMT2E (Hsa)
- snrnp70.S (small nuclear ribonucleoprotein, U1 70kDa subunit S homeolog): implicated via orthology, IEA based on SNRNP70 (Hsa)
- yif1b.S (Yip1 interacting factor homolog B, membrane trafficking protein S homeolog): implicated via orthology, IEA based on YIF1B (Hsa)
- creld1.L (cysteine rich with EGF-like domains 1 L homeolog): implicated via orthology, IEA based on CRELD1 (Hsa)
- capn15.L (calpain 15 L homeolog): implicated via orthology, IEA based on CAPN15 (Hsa)
- ap1g1.L (adaptor related protein complex 1 subunit gamma 1 L homeolog): implicated via orthology, IEA based on AP1G1 (Hsa)
- snrnp70.L (small nuclear ribonucleoprotein, U1 70kDa subunit L homeolog): implicated via orthology, IEA based on SNRNP70 (Hsa)
- pomc.L (proopiomelanocortin L homeolog): implicated via orthology, IEA based on POMC (Hsa)
- acbd6.L (acyl-CoA binding domain containing 6 L homeolog): implicated via orthology, IEA based on ACBD6 (Hsa)
- htt.S (huntingtin S homeolog): implicated via orthology, IEA based on HTT (Hsa)
- otud5.S (OTU deubiquitinase 5 S homeolog): implicated via orthology, IEA based on OTUD5 (Hsa)
- adgrl1.S (adhesion G protein-coupled receptor L1 S homeolog): implicated via orthology, IEA based on ADGRL1 (Hsa)
- kdm5a.S (lysine demethylase 5A S homeolog): implicated via orthology, IEA based on KDM5A (Hsa)
- mn1.L (meningioma (disrupted in balanced translocation) 1 L homeolog): implicated via orthology, IEA based on MN1 (Hsa)
- nono.L (non-POU domain containing, octamer binding L homeolog): implicated via orthology, IEA based on NONO (Hsa)
- en1.L (engrailed homeobox 1 L homeolog): implicated via orthology, IEA based on EN1 (Hsa)
- kdm5a.L (lysine demethylase 5A L homeolog): implicated via orthology, IEA based on KDM5A (Hsa)
- ddb1.S (damage-specific DNA binding protein 1 S homeolog): implicated via orthology, IEA based on DDB1 (Hsa)
- mbd5.L (methyl-CpG binding domain protein 5 L homeolog): implicated via orthology, IEA based on MBD5 (Hsa)
- capn15.S (calpain 15 S homeolog): implicated via orthology, IEA based on CAPN15 (Hsa)
- cdc42bpb.L (CDC42 binding protein kinase beta L homeolog): implicated via orthology, IEA based on CDC42BPB (Hsa)
- dhx37.L (DEAH-box helicase 37 L homeolog): implicated via orthology, IEA based on DHX37 (Hsa)
- tcf20.L (transcription factor 20 (AR1) L homeolog): implicated via orthology, IEA based on TCF20 (Hsa)
- otud5.L (OTU deubiquitinase 5 L homeolog): implicated via orthology, IEA based on OTUD5 (Hsa)
- en1.S (engrailed homeobox 1 S homeolog): implicated via orthology, IEA based on EN1 (Hsa)
- trappc10.L (trafficking protein particle complex subunit 10 L homeolog): implicated via orthology, IEA based on TRAPPC10 (Hsa)
- ap1g1.S (adaptor related protein complex 1 subunit gamma 1 S homeolog): implicated via orthology, IEA based on AP1G1 (Hsa)
- mycbp2.S (MYC binding protein 2, E3 ubiquitin protein ligase S homeolog): implicated via orthology, IEA based on MYCBP2 (Hsa)
- oprd1.L (opioid receptor delta 1 L homeolog): implicated via orthology, IEA based on OPRD1 (Hsa)
- drd4.S (dopamine receptor D4 S homeolog): implicated via orthology, IEA based on DRD4 (Hsa)
- smg8.S (SMG8 nonsense mediated mRNA decay factor S homeolog): implicated via orthology, IEA based on SMG8 (Hsa)
- tyk2.L (tyrosine kinase 2 L homeolog): implicated via orthology, IEA based on TYK2 (Hsa)
- adgrl1.L (adhesion G protein-coupled receptor L1 L homeolog): implicated via orthology, IEA based on ADGRL1 (Hsa)
- wdr26.L (WD repeat domain 26 L homeolog): implicated via orthology, IEA based on WDR26 (Hsa)
- comt.S (catechol-O-methyltransferase S homeolog): implicated via orthology, IEA based on COMT (Hsa)
- chd5.L (chromodomain helicase DNA binding protein 5 L homeolog): implicated via orthology, IEA based on CHD5 (Hsa)
- wdr83os.S (WD repeat domain 83 opposite strand S homeolog): implicated via orthology, IEA based on WDR83OS (Hsa)
- hace1.L (HECT domain and ankyrin repeat containing E3 ubiquitin protein ligase 1 L homeolog): implicated via orthology, IEA based on HACE1 (Hsa)
- mycbp2.L (MYC binding protein 2, E3 ubiquitin protein ligase L homeolog): implicated via orthology, IEA based on MYCBP2 (Hsa)
- gria4.S (glutamate receptor, ionotropic, AMPA 4 S homeolog): implicated via orthology, IEA based on GRIA4 (Hsa)
- oprd1.S (opioid receptor delta 1 S homeolog): implicated via orthology, IEA based on OPRD1 (Hsa)
- tmem222.L (transmembrane protein 222 L homeolog): implicated via orthology, IEA based on TMEM222 (Hsa)
- msl2.S (MSL complex subunit 2 S homeolog): implicated via orthology, IEA based on MSL2 (Hsa)
- rap1gds1.S (RAP1, GTP-GDP dissociation stimulator 1 S homeolog): implicated via orthology, IEA based on RAP1GDS1 (Hsa)
- trappc10.S (trafficking protein particle complex subunit 10 S homeolog): implicated via orthology, IEA based on TRAPPC10 (Hsa)
- prkar1b.L (protein kinase, cAMP-dependent, regulatory subunit type I beta L homeolog): implicated via orthology, IEA based on PRKAR1B (Hsa)
- lmbrd2.L (LMBR1 domain containing 2 L homeolog): implicated via orthology, IEA based on LMBRD2 (Hsa)
- ttc5.L (tetratricopeptide repeat domain 5 L homeolog): implicated via orthology, IEA based on TTC5 (Hsa)
- plxna1.L (plexin A1 L homeolog): implicated via orthology, IEA based on PLXNA1 (Hsa)
- cntf.L (ciliary neurotrophic factor L homeolog): implicated via orthology, IEA based on CNTF (Hsa)
- prnp.S (prion protein S homeolog): implicated via orthology, IEA based on PRNP (Hsa)
- comt.2.S (catechol-O-methyltransferase gene 2 S homeolog): implicated via orthology, IEA based on COMT (Hsa)
- usp7.S (ubiquitin specific peptidase 7 (herpes virus-associated) S homeolog): implicated via orthology, IEA based on USP7 (Hsa)
- drg1.L (developmentally regulated GTP binding protein 1 L homeolog): implicated via orthology, IEA based on DRG1 (Hsa)
- tmem222.S (transmembrane protein 222 S homeolog): implicated via orthology, IEA based on TMEM222 (Hsa)
- rac3.S (Rac family small GTPase 3 S homeolog): implicated via orthology, IEA based on RAC3 (Hsa)
- esam.L (endothelial cell adhesion molecule L homeolog): implicated via orthology, IEA based on ESAM (Hsa)
- usp7.L (ubiquitin specific peptidase 7 (herpes virus-associated) L homeolog): implicated via orthology, IEA based on USP7 (Hsa)
- tcf20.S (transcription factor 20 (AR1) S homeolog): implicated via orthology, IEA based on TCF20 (Hsa)
- gria4.L (glutamate receptor, ionotropic, AMPA 4 L homeolog): implicated via orthology, IEA based on GRIA4 (Hsa)
- hdac4.L (histone deacetylase 4 L homeolog): implicated via orthology, IEA based on HDAC4 (Hsa)
- lmbrd2.S (LMBR1 domain containing 2 S homeolog): implicated via orthology, IEA based on LMBRD2 (Hsa)
- drd4.L (dopamine receptor D4 L homeolog): implicated via orthology, IEA based on DRD4 (Hsa)
- dhx37.S (DEAH-box helicase 37 S homeolog): implicated via orthology, IEA based on DHX37 (Hsa)
- wdr26.S (WD repeat domain 26 S homeolog): implicated via orthology, IEA based on WDR26 (Hsa)
- chd5.S (chromodomain helicase DNA binding protein 5 S homeolog): implicated via orthology, IEA based on CHD5 (Hsa)
- smg8.L (SMG8 nonsense mediated mRNA decay factor L homeolog): implicated via orthology, IEA based on SMG8 (Hsa)
- cntnap2.L (contactin associated protein 2 L homeolog): implicated via orthology, IEA based on CNTNAP2 (Hsa)
- rac3.L (Rac family small GTPase 3 L homeolog): implicated via orthology, IEA based on RAC3 (Hsa)
- esam.S (endothelial cell adhesion molecule S homeolog): implicated via orthology, IEA based on ESAM (Hsa)
- spop.S (speckle type POZ protein S homeolog): implicated via orthology, IEA based on SPOP (Hsa)
- kmt2e.S (lysine (K)-specific methyltransferase 2E S homeolog): implicated via orthology, IEA based on KMT2E (Hsa)
- prnp.L (prion protein L homeolog): implicated via orthology, IEA based on PRNP (Hsa)
- cntnap2.S (contactin associated protein 2 S homeolog): implicated via orthology, IEA based on CNTNAP2 (Hsa)
- gtpbp2.S (GTP binding protein 2 S homeolog): implicated via orthology, IEA based on GTPBP2 (Hsa)
- mapk8ip3.S (mitogen-activated protein kinase 8 interacting protein 3 S homeolog): implicated via orthology, IEA based on MAPK8IP3 (Hsa)
- slc12a2.S (solute carrier family 12 member 2 S homeolog): implicated via orthology, IEA based on SLC12A2 (Hsa)
- pomc.S (proopiomelanocortin S homeolog): implicated via orthology, IEA based on POMC (Hsa)
- ago2.S (argonaute 2, RISC catalytic component S homeolog): implicated via orthology, IEA based on AGO2 (Hsa)
- msl2.L (MSL complex subunit 2 L homeolog): implicated via orthology, IEA based on MSL2 (Hsa)
- prps1.L (phosphoribosyl pyrophosphate synthetase 1 L homeolog): implicated via orthology, IEA based on PRPS1 (Hsa)
- prkar1b.S (protein kinase, cAMP-dependent, regulatory subunit type I beta S homeolog): implicated via orthology, IEA based on PRKAR1B (Hsa)
- zswim6.L (zinc finger SWIM-type containing 6 L homeolog): implicated via orthology, IEA based on ZSWIM6 (Hsa)
- ttc5.S (tetratricopeptide repeat domain 5 S homeolog): implicated via orthology, IEA based on TTC5 (Hsa)
- hdac4.S (histone deacetylase 4 S homeolog): implicated via orthology, IEA based on HDAC4 (Hsa)
- nos3.L (nitric oxide synthase 3 L homeolog): implicated via orthology, IEA based on NOS3 (Hsa)
- acbd6.S (acyl-CoA binding domain containing 6 S homeolog): implicated via orthology, IEA based on ACBD6 (Hsa)
- kcnn2.S (potassium channel, calcium activated intermediate/small conductance subfamily N alpha, member 2 S homeolog): implicated via orthology, IEA based on KCNN2 (Hsa)
- zswim6.S (zinc finger SWIM-type containing 6 S homeolog): implicated via orthology, IEA based on ZSWIM6 (Hsa)
- gtpbp2.L (GTP binding protein 2 L homeolog): implicated via orthology, IEA based on GTPBP2 (Hsa)
- mbd5.S (methyl-CpG binding domain protein 5 S homeolog): implicated via orthology, IEA based on MBD5 (Hsa)
- rap1gds1.L (RAP1, GTP-GDP dissociation stimulator 1 L homeolog): implicated via orthology, IEA based on RAP1GDS1 (Hsa)
- ankrd17.L (ankyrin repeat domain 17 L homeolog): implicated via orthology, IEA based on ANKRD17 (Hsa)
- plxna1.S (plexin A1 S homeolog): implicated via orthology, IEA based on PLXNA1 (Hsa)
- ankrd17.S (ankyrin repeat domain 17 S homeolog): implicated via orthology, IEA based on ANKRD17 (Hsa)
- ice2.L (interactor of little elongation complex ELL subunit 2 L homeolog): implicated via orthology, IEA based on ICE2 (Hsa)
- ubap2l.L (ubiquitin associated protein 2 like L homeolog): implicated via orthology, IEA based on UBAP2L (Hsa)
- kcnma1.L (potassium calcium-activated channel subfamily M alpha 1 L homeolog): implicated via orthology, IEA based on KCNMA1 (Hsa)
- htt.L (huntingtin L homeolog): implicated via orthology, IEA based on HTT (Hsa)
- mapk8ip3.L (mitogen-activated protein kinase 8 interacting protein 3 L homeolog): implicated via orthology, IEA based on MAPK8IP3 (Hsa)
- syt1.L (synaptotagmin 1 L homeolog): implicated via orthology, IEA based on SYT1 (Hsa)
- cdc42bpb.S (CDC42 binding protein kinase beta S homeolog): implicated via orthology, IEA based on CDC42BPB (Hsa)
- wdr83os.L (WD repeat domain 83 opposite strand L homeolog): implicated via orthology, IEA based on WDR83OS (Hsa)
- yif1b.L (Yip1 interacting factor homolog B, membrane trafficking protein L homeolog): implicated via orthology, IEA based on YIF1B (Hsa)
- kcnn2.L (potassium channel, calcium activated intermediate/small conductance subfamily N alpha, member 2 L homeolog): implicated via orthology, IEA based on KCNN2 (Hsa)
- mn1.S (meningioma (disrupted in balanced translocation) 1 S homeolog): implicated via orthology, IEA based on MN1 (Hsa)
- slc12a2.L (solute carrier family 12 member 2 L homeolog): implicated via orthology, IEA based on SLC12A2 (Hsa)
- syt1.S (synaptotagmin 1 S homeolog): implicated via orthology, IEA based on SYT1 (Hsa)
- ubap2l.S (ubiquitin associated protein 2 like S homeolog): implicated via orthology, IEA based on UBAP2L (Hsa)
- spop.L (speckle type POZ protein L homeolog): implicated via orthology, IEA based on SPOP (Hsa)
- ncapg2.L (non-SMC condensin II complex subunit G2 L homeolog): implicated via orthology, IEA based on NCAPG2 (Hsa)
- zmiz1.L (zinc finger, MIZ-type containing 1 L homeolog): implicated via orthology, IEA based on ZMIZ1 (Hsa)
- znf668.L (zinc finger protein 668 L homeolog): implicated via orthology, IEA based on ZNF668 (Hsa)
- manea.L (mannosidase, endo-alpha L homeolog): implicated via orthology, IEA based on MANEA (Hsa)

Disease: disease of mental health
A disease that involves a psychological or behavioral pattern generally associated with subjective distress or disability that occurs in an individual, and which are not a part of normal development or culture.
Identifier: DOID:150
Synonyms: behavior disorders; Mental Disorder; mental disorders; Psychiatric Diagnosis; severe mental disorder; severe mental disorders
Parent terms: is a brain disease
Child terms with annotated genes: developmental disorder of mental health (1281); impulse control disorder (17); personality disorder (9); cognitive disorder (950); substance-related disorder (394); somatoform disorder (11); sleep disorder (135); eating disorder (13); Schizophrenia Spectrum and Other Psychotic Disorders (233); Neurodevelopmental Disorders (1335); Trauma and Stressor Related Disorders (10); Motor Disorders (2)
